HSC4 UPPER AERODIGESTIVE TRACT
Homo sapiens, Enrichr library Cancer Cell Line Encyclopedia

Set type: genes highly expressed in a cancer cell line relative to other lines
Resource: https://portals.broadinstitute.org/ccle/home

Genes (120):
ABCA13, ATP1A1-AS1, BBOX1, BBS1, BEST4, BMF, C14orf39, C1QTNF6, CCN6, CDIN1, CEL, CERS3, CH25H, CLCA2, CMKLR2, COL4A6, CPA6, CROT, CXCL14, CYP1A1, CYP26A1, DAPL1, DHRS12, DLK2, DLX3,
DLX4, DPY19L1P1, DSC3, DSG3, DUOX1, DUOX2, EGFEM1P, EPB41L4A, EPB41L4A-DT, FABP4, FAT2, FGF11, FLJ32154, FMO6P, FREM2, GABRR1, GGT6, IFI44L, IFNA5, KANK4, KCNJ5-AS1, KDM2A, KRT1, KRT13, KRT15,
KRT16, KRT4, KRT5, KRT6C, KRT9, KRTAP4-1, LAMB2P1, LINC00479, LOC100131138, LOC100506119, LOC100506245, LOC100507466, LOC100652954, LOC145474, LOC157381, LOC284578, LOC440173, LOC643529, LTB4R, M1AP, MIR205, MIR4500HG, MMP10, MMP13, MPPED2,
OLFM4, PCNX1, PITPNM3, PKP1, PLA2R1, PLD1, PLXDC1, PRKAG3, PSMA5, PTPRZ1, RBM4B, RDH16, RGS6, S100A8, S1PR5, SACK1B, SACK1C, SCGB1A1, SERPINB13, SHOC1, SLC47A2, SLC52A1, SNCAIP, SOSTDC1, SPATA9,
SRGAP3, STON1, STON2, TGM1, THNSL2, TLR5, TMEM260, TNNI2, TNNT3, TULP2, VAV3, VIT, VTI1B, WNT10A, WNT4, XRRA1, ZFYVE26, ZNF19, ZNF488, ZNF750
